Organism: Rattus norvegicus
Source: Gene Ontology annotations
Aspect: biological process
Evidence codes: IEA electronic annotation; IEP expression pattern; ISO sequence orthology; ISS sequence or structural similarity; TAS traceable author statement

Genes annotated directly (10):
- Mmp13 (matrix metallopeptidase 13): involved in, IEP PMID:8691099
- Hpgd (15-hydroxyprostaglandin dehydrogenase): involved in, ISS; IEA; ISO
- Rxfp1 (relaxin family peptide receptor 1): acts upstream of or within, ISO
- Fgl2 (fibrinogen-like 2): involved in, TAS PMID:12593995
- Akr1c3 (aldo-keto reductase family 1, member C3): acts upstream of or within, ISO
- Mmp9 (matrix metallopeptidase 9): involved in, IEP PMID:7492685; IEA
- Nrk (Nik related kinase): acts upstream of or within, ISO
- Prl (prolactin): involved in, IEP PMID:17641097
- Oxt (oxytocin/neurophysin I prepropeptide): involved in, TAS PMID:14624682
- Mmp2 (matrix metallopeptidase 2): involved in, IEP PMID:19923067; IEA

Further genes annotated to more specific terms (13):
Tk1, Edn1, Ccl2, Ldoc1, Ptger1, Cd55, Oxtr, Ptafr, Nodal, Cyp1a1, Bmal1, Kalrn, Ednra

GO term: parturition
The reproductive process in which the parent is separated from its offspring either by giving birth to live young or by laying eggs.
Identifier: GO:0007567
Synonyms: giving birth
Parent terms: is a multi-organism reproductive process; is a multi-multicellular organism process
Child terms with annotated genes: maternal process involved in parturition (12); fetal process involved in parturition (3)
